Organism: Homo sapiens
Source: RegNetwork

Targets (6):
ATXN7L3 CDK4 CDKN2A CREBBP KLHL42 SET

Regulator: SERTAD1 (SERTA domain containing 1)
